# CAMK4

Organism: Homo sapiens
Source: Enrichr library KEA 2015
Set type: substrates of a kinase
Resource: http://amp.pharm.mssm.edu/Enrichr

Genes (17):
IL6ST CREB1 CAMK2A NOS1 PHB2 EP300 CAMK4 HDAC4 HDAC5 HNRNPL CAMK1 STMN1 NUMB RELA CREBBP SPR PLN
